# cytokine receptor binding

Organism: Homo sapiens
Source: miEAA, miRPathDB GO Molecular function mature

microRNAs (16):
hsa-miR-125a-5p, hsa-miR-126-3p, hsa-miR-128-3p, hsa-miR-145-5p, hsa-miR-146a-5p, hsa-miR-200a-3p, hsa-miR-203a-3p, hsa-miR-204-5p, hsa-miR-21-5p, hsa-miR-223-3p, hsa-miR-27a-3p, hsa-miR-27b-3p, hsa-miR-29b-3p, hsa-miR-34a-5p, hsa-miR-424-5p, hsa-miR-590-5p
